Organism: Caenorhabditis elegans
Source: Gene Ontology annotations
Aspect: biological process
Evidence codes: IEA electronic annotation; IGI genetic interaction; IMP mutant phenotype

Genes annotated directly (14):
- dac-1 (Dachshund homolog dac-1): involved in, IMP PMID:15620651
- dgk-3 (putative diacylglycerol kinase 3): involved in, IMP PMID:17086178; IEA
- egl-8 (1-phosphatidylinositol 4,5-bisphosphate phosphodiesterase;1-phosphatidylinositol 4,5-bisphosphate phosphodiesterase beta egl-8;Phosphoinositide phospholipase C): involved in, IGI with ttx-7 PMID:22446320
- gcy-18 (Receptor-type guanylate cyclase gcy-18): involved in, IGI with gcy-23, gcy-8 (part of thermosensory behavior; occurs in AFD) PMID:21315599; IEA
- gcy-23 (Receptor-type guanylate cyclase gcy-23): involved in, IGI with gcy-18, gcy-8 (part of thermosensory behavior; occurs in AFD) PMID:21315599; IMP (part of thermosensory behavior; occurs in AFD) PMID:21315599; IEA
- gcy-8 (Receptor-type guanylate cyclase gcy-8): involved in, IGI with gcy-23, gcy-18 (part of thermosensory behavior; occurs in AFD) PMID:21315599; IMP (part of thermosensory behavior; occurs in AFD) PMID:21315599
- maco-1 (Macoilin): involved in, IMP PMID:21589894
- npr-1 (Neuropeptide receptor npr-1): involved in, IMP PMID:21368276
- ola-1 (Obg-like ATPase 1): involved in, IMP PMID:35675262
- tax-4 (Cyclic nucleotide-gated channel): involved in, IGI with tax-6 PMID:11879652; IMP PMID:11879652; IMP (part of thermosensory behavior; occurs in AFD) PMID:21315599
- tax-6 (Serine/threonine-protein phosphatase 2B catalytic subunit): involved in, IGI with tax-4 PMID:11879652; IGI with ttx-3 PMID:11879652; IMP PMID:11879652
- ttx-3 (LIM/homeobox protein ttx-3): involved in, IMP PMID:11493519; IGI with tax-6 PMID:11879652; IMP PMID:11879652; IMP PMID:9292724
- ttx-7 (Inositol monophosphatase ttx-7): involved in, IMP PMID:17158747; IMP PMID:22446320
- zyg-8 (Serine/threonine-protein kinase zyg-8): involved in, IMP PMID:35675262

GO term: thermotaxis
The directed movement of a motile cell or organism in response to a temperature gradient. Movement may be towards either a higher or lower temperature.
Identifier: GO:0043052
Synonyms: taxis in response to temperature stimulus
Parent terms: is a response to temperature stimulus; is a taxis
